microRNA set: Epc1
Species: Mus musculus
Database: miEAA, miRTarBase mature

microRNAs (1):
mmu-miR-181a-5p
